GO term: female gonad development
Species: Xenopus tropicalis
Database: Gene Ontology annotations
Description: The process whose specific outcome is the progression of the female gonad over time, from its formation to the mature structure.
Identifier: GO:0008585
Parent terms: is a gonad development; part of development of primary female sexual characteristics
Child terms with annotated genes: ovarian follicle development (4)
Aspect: biological process
Evidence codes: IBA biological aspect of ancestor

Genes annotated directly (1):
- cyp19a1 (cytochrome P450 family 19 subfamily A member 1): involved in, IBA

Further genes annotated to more specific terms (4):
fshb, fshr, lhb, lhcgr
